Organism: Homo sapiens
Source: ChEA3 tissue library, innate immunity
Content: genes co-expressed with the factor in samples of this tissue

Co-expressed genes (300):
RP11-345P4.6, AC011330.5, CRAMP1, AGGF1P8, MARK2P4, ELK4, TBC1D25, ANKHD1, NIPBL, SRSF11, STX16-NPEPL1, LDHAL6A, ARID2, GPATCH8, CREBBP, ELF3, ZNF599, RPS20P22, RP11-452D2.2, ZNF136, ACSM3, ZBTB24, RNF222, ZSCAN12, ZNF275,
ZDHHC23, TBC1D29P, UBTFL1, ADAM29, PWWP2A, LIPE, PSMD10P1, TENT5C, RP11-737O24.3, ACSM1, CHP2, NBPF12, RP11-314N13.10, DSG1, RP1, MTND5P19, RUNX1, CFL1P5, LRRC37A11P, OAZ3, CEACAMP3, FAM27D1, CEP104, BBIP1, ZMAT1,
ADH1C, RP11-201O14.1, CTD-2611O12.6, COA1, PABPC1P12, PABPC1P6, NRIP2, RP13-1056D16.2, RP11-1217F2.22, CTD-2350C19.5, PABPC1P13, ITSN2, AC002310.10, RP11-444E17.6, CTD-3018O17.5, RP11-10F11.3, AC093166.2, OR4C9P, PABPC1P9, CTC-352P4.1, TTC21A, UBTFL5, CRYBA1, PABPC1P8, OR1E1,
RP11-395P16.1, IGHV3-20, RP11-93I21.2, AL355480.1, ZMYM1, RP11-156G14.6, RNPS1P1, ZNF862, EEF1DP1, PLIN1, BCO1, RP11-161H23.8, FAM218A, RPS2P45, AC233755.2, RP11-241F15.1, RBM11, C8orf44, MTND5P9, RP11-822E23.6, NRAP, DYDC1, DIPK2B, PDE6A, ZNF549,
GLYATL1P2, SETP10, ARHGAP42P5, RP11-278C7.1, RP11-674I16.2, CDAN1, ZFX, PCNAP3, DMRT1, HSPE1P27, XXBAC-B33L19.15, IKZF5, ARL9, RPSAP36, CFAP100, SCNN1G, PABPC1L2A, NUP54, KB-1027C11.4, FXYD3, PSMC1P5, RP11-147I3.1, AC009961.5, RP11-159F24.2, RPL23AP75,
ZFC3H1, WAC, FDPSP8, HIVEP1, TBC1D3B, RBM15, SPEN, AC004381.8, RPUSD4, TERF1, IGKV3-11, RP11-648O15.1, LLNLR-285B5.1, RP11-15B24.5, DDX5, STAT3, RP11-294O2.1, PGBD1, RPS3AP44, PHF8, RP11-226E21.4, VPS13B, RPL39P36, ENTPD4, PIGL,
TAB3, EGFL8, SCAF4, ATXN7, UHRF2, ADAMTS6, NEK10, CACNA1I, C12orf42, RP11-61D1.3, WHAMMP2, RP11-288H12.3, TRIM62, GLRA1, RP11-551L14.4, ELOCP33, TERB2, GPR75, TRIM52, SLC25A42, ACTL11P, GS1-124K5.2, TLL2, MTND5P35, VRTN,
TBC1D26, CTD-2616J11.11, FKBP9P1, TMEM167B, SPATA21, AGFG1, SDHAP2, CTA-313A17.2, DDX6P2, IGKV3D-11, DENND1C, OR7A17, WDR5B, SMG1, MSL2, PTAR1, ABCB1, IGHEP2, BMAL1, KASH5, ZCCHC7, PPIP5K1, RBL2, SMG1P7, CIMIP5,
FAM194C, PPP2CA, RP11-98J23.1, EP300, PLA2G4D, ZNF493, DUX4L45, NCOA6, PYGM, AC016712.1, TMEM39A, ADCY10P1, ASAP1, SMIM10, CRIPTO, GGNBP2, RBM23, PMP2, SIPA1L3, NR6A1, KDM7A, GALNTL5, EYS, MAML1, BICRAL,
CTD-2207O23.12, PIGO, VHL, ZNF33B, NPHP3, SUCLG2P4, TOPORS, AL132640.1, STIM1, ACSM2B, ZNF566, SCNN1A, CCDC32, REST, LRRC10, CABP5, SPEF2, ZCWPW1, OFCC1, RP11-12A20.7, EVA1C, HMGN1P8, MYSM1, JAK3, INSL6,
ERCC5, TAB2, USF3, KLHL11, DMRTC2, RP3-455H14.1, IGHV3-43, CD160, RPSAP76, PRSS2, HID1, DIDO1, RP11-73M18.11, PIAS1, C4BPA, RP11-652G5.2, AC013470.8, CTB-2L9.1, AGGF1P10, NBPF9, MTCO1P56, XTBD1P2, MPIG6B, RP11-552J9.1, RP11-59H7.1,
RP11-348M3.6, OR4K2, TEX13D, KIF4CP, CTD-3093B17.2, RP11-402K9.1, CTC-505O3.1, POM121L1P, RP11-363I22.3, MED13, RP11-451O13.1, TFAP2E, PIP4K2C, LRP12, IGHJ4, RP11-216M21.1, RPL9P3, BAZ2A, FNBP4, SLC7A13, ECT2L, HIF1AN, CYP3A43, ZNF587, NIM1K

Transcription factor: PRDM2 (PR/SET domain 2)
